Organism: Schizosaccharomyces pombe
Source: PomBase single-locus phenotype annotations

Genes whose perturbation gives this phenotype (1):
- aps1 (diadenosine 5',5'''-p1,p6-hexaphosphate hydrolase Aps1): aps1-(11-210) (partial_amino_acid_deletion, Not assayed or wild type, Enzyme assay data) PMID:38940614; aps1-(26-210) (partial_amino_acid_deletion, Not assayed or wild type, Enzyme assay data) PMID:38940614

Phenotype: normal polyphosphatase activity
A molecular function phenotype in which the observed rate of a polyphosphatase activity is normal (i.e. indistinguishable from wild type).
Identifier: FYPO:0008275
Parent terms: is a normal catalytic activity
